Organism: Homo sapiens
Source: GenCC gene-disease validity submissions

Genes (1):
- PEX6 (peroxisomal biogenesis factor 6): supportive (autosomal recessive, Orphanet) PMID:26669662

Disease: autosomal recessive cerebellar ataxia-blindness-deafness syndrome
Identifier: MONDO:0010061
